# NONMMUG014903

Organism: Mus musculus
Source: miEAA, NPInter precursor

microRNAs (2):
mmu-mir-27b mmu-mir-27a
